Chemically-Induced Disorders
Mus musculus, Rat Genome Database disease ontology annotations

Disorders caused by the intentional or unintentional ingestion or exposure to chemical substances such as PHARMACEUTICAL PREPARATIONS; NOXAE; and PESTICIDES.

Identifier: DOID:9008261
Synonyms: Chemically-Induced Disorder
Parent terms: is a disease
Child terms with annotated genes: substance-related disorder (776); Poisoning (727); Drug-Related Side Effects and Adverse Reactions (702)
Further genes annotated only to more specific terms: 1392
Evidence codes: EXP inferred from experiment; ISO sequence orthology

Genes annotated directly (13):
- Alb (albumin): ISO from CTD PMID:35999755
- Apoa4 (apolipoprotein A-IV): ISO from CTD PMID:35999755
- C3 (complement component 3): ISO from CTD PMID:35999755
- Cfb (complement factor B): ISO from CTD PMID:35999755
- Dpep1 (dipeptidase 1): ISO from CTD PMID:35999755
- Hp (haptoglobin): ISO from CTD PMID:35999755
- Il10 (interleukin 10): ISO from CTD PMID:36108500
- Il17a (interleukin 17A): ISO from CTD PMID:36108500
- Il1b (interleukin 1 beta): ISO from CTD PMID:36108500
- Il6 (interleukin 6): ISO from CTD PMID:36108500
- Ltf (lactotransferrin): ISO from CTD PMID:35999755
- Retnlg (resistin like gamma): EXP from CTD PMID:35999755
- Tnf (tumor necrosis factor): ISO from CTD PMID:36108500
